Organism: Homo sapiens
Source: DisGeNET, all sources
Class: Disease or Syndrome

Score 0.3 or more (1):
APOB

Score below 0.1, mostly text-mined (11):
PCSK9, ANGPTL3, MTTP, APOC2, APOE, EFNA5, LPA, MT1B, TYRP1, PLA2G7, NPC1L1

Disease: Familial hypobetalipoproteinemia
UMLS: C1862596
